Organism: Mus musculus (genes given as human orthologs)
Source: Harmonizome dataset Allen Brain Atlas Adult Mouse Brain Tissue Gene Expression Profiles
Set type: tissue
Association: gene-tissue associations by differential expression of gene across tissues
Measurement: gene expression by in situ hybridization

High expression (1643):
FLYWCH2, DMXL1, FN1, SLC29A2, CDK5RAP1, DTX3, SNCAIP, RCL1, STXBP2, LRRC69, SMARCC1, ARL14, SLCO2A1, PISD, SUGP2, KNSTRN, LAMTOR2, RUNDC1, KLHL31, PRDM2, NHEJ1, IMPA2, FHL5, RPS20, SVIL,
FMN1, NOL4L, HAND1, KDM2B, PMEL, NPVF, ZNF773, PEX11B, MBD4, NDRG2, AR, SPTA1, HDLBP, GAB1, TMC3, SGSM2, PHKG2, RELB, SNX32, SMARCA4, ACSF3, TESK1, HSPA12B, AQR, PPP1R16A,
GALC, PKIA, HS1BP3, NUDT13, DNAAF9, MC3R, MAGEE2, TERF2IP, ATP13A5, TMTC2, ABCC5, IGFBP1, FAM149B1, BTC, DOCK11, VNN1, SHISAL1, MPZ, CXXC4, ERI1, SMTN, EPB41L1, DGUOK, PADI2, APCS,
RXRB, BTG4, PRDM10, RBPJL, LIN9, ANKRD46, LTA4H, DBNL, CCDC28B, USP21, CNGB3, SPATA3, TIMP1, COL4A3, ERP27, SPEN, PTK7, PSPN, TMUB2, DPYSL4, CPVL, MAD2L1, AKAP6, VDR, FRMD4B,
ZNF664, STK31, SLC18A1, TSSK2, ZNF362, CCDC117, P2RY14, NLRP5, DHRS9, NKAIN3, PODN, SNAP23, ASPA, EXOC5, PRKD3, CYP1A1, SEPTIN1, HIPK1, SMARCA1, TAF1D, CATSPER3, CREG2, WIPI2, MAPK12, RAD51C,
PTER, DHRS7, POU2F3, ATP1B4, LGALS9B, CASP8AP2, EGFL7, ABTB2, RIN2, PURG, YPEL5, RPL15, PFDN5, RNF6, VEGFD, DPT, MFSD1, CREB3L1, PDK3, EPHX3, GTF3C4, NALF1, AJAP1, CYB5A, SYCN,
USP50, IKBKB, HPCAL1, RAB11FIP4, COLEC12, DBP, HGH1, PKHD1L1, HIP1R, GCC1, MOCOS, ZBTB10, SOX10, UTRN, SAA2-SAA4, SEPTIN7, FZD5, MMP23B, NOD2, TMEM204, DPYSL5, ERI2, YARS2, TBX15, NR3C2,
SEMA3C, EPB41L5, SFN, RANBP1, FBXL9P, ADGRE5, SFXN3, USH1C, TSR3, KCNA6, AASS, ZNF513, KXD1, EBF2, KLHL28, PXYLP1, TGIF2LX, RPS13, ALOX12, SLC7A6OS, SPEF1, ORC3, SIN3A, PRKD2, LRRC10B,
CDK6, TMEM220, KIF13A, NUDCD2, RAB11FIP5, CYB561D1, DENND4A, TTC8, FGF23, H1-2, TMEM160, WDR70, KLHL14, SEC61G, FAM162B, ZNF471, TROAP, DNAJB8, SYNJ2BP, MAG, RNF144B, MAFG, KLKB1, GEMIN4, KCNE3,
STOML2, IYD, STXBP5L, PPIA, FNDC11, CAPZA3, BNIPL, SHH, CFP, KMO, PCSK4, TMEM236, YIPF1, ISG15, EDN2, ANKMY1, PREB, SUCLA2, DNAH2, CAVIN2, GPR75, OXA1L, DCAF8, LOX, USP14,
RPS6, SEZ6L, EEA1, GBE1, TTYH2, DOCK9, ATP10B, PDE1C, TEK, SPMAP2L, CCNE2, RBMX2, FECH, HTR5A, NCAPD3, GFAP, C2CD4A, CER1, PTPN14, ADAM32, CFAP107, ZNF235, MDFI, DKK4, HEMK2,
KCNA7, ASB15, NLRP9, CXorf66, RASGEF1B, LEFTY1, SLC25A24, LYPLAL1, PLCXD2, PPP2CB, RAB4A, LGSN, RBM38, TMEM60, NYAP2, RER1, CRNKL1, MTRF1L, ERCC8, UTP15, LAG3, GPX7, NLRC4, TADA2A, CADPS,
RRM1, MTCH1, GRIN3B, VMP1, RAB26, FIBP, MRPS35, HMX1, TULP4, IL1R2, LOC100506944, DSTN, TBC1D9B, ZNF474, IQSEC1, PGM2, ZBTB41, IFNGR1, SAMHD1, RBBP8, MORF4L2, SDR16C5, ADCY7, CTSS, CTBS,
PRSS42P, RIMS4, PPM1G, NUFIP1, METTL6, SEMA5B, MED18, MYBPC2, SSTR5, GPR19, MAST4, SLC25A37, BCL2L11, ST8SIA4, IGFBP3, RRAS, RALYL, UGT3A1, OR2V2, DYRK1A, CPNE8, OBI1, EXOC6, CDK16, ADA,
POU4F1, LMO7, GBX2, CLDN8, ATP6V1C1, JARID2, CPXM2, AFAP1, OBSCN, DCSTAMP, HPS4, TRIB3, ARHGEF1, USP9X, UGT2B17, CDC42BPB, ADRA1D, DENND1B, NTF4, REG3G, PRUNE2, RPAP1, RYBP, PRSS45P, LY9,
ANO9, AGR2, CCDC15, ZBTB7C, ATP6AP2, TEX55, SORCS2, ZNF567, FOXO4, THAP1, CCDC159, CHURC1, LMO2, IDS, RPL8, ACSL1, PLG, CASP2, PRSS22, CEBPA, PDLIM5, UNC119, MPZL3, SLC44A4, ENKD1,
POU4F3, IL17RD, TEX12, PCOLCE, ZNF341, CTRL, CCDC92, SLC1A2, CLN8, RNF115, PSMD11, GABRA6, CCDC127, ICAM1, FZD6, SGO2, SEC16B, MPP4, KIF15, C19orf44, RS1, DAP3, BDKRB2, PPP1R7, ABHD11,
EARS2, RIMOC1, TNNI3, SEMA3D, CCSER2, MTERF3, SAXO1, CLDN11, GOLPH3L, CCNA1, GJA8, CTNNA3, STAC, CBX2, FZD1, SLC28A1, CCNDBP1, DMAC2L, PSMB10, CACNA1E, SLC35B4, ADAM29, MUSTN1, C12orf43, SMC6,
CTSV, HGS, MSTN, RUFY2, RTKN, MAB21L1, IFT54, CST7, OPN4, MOGAT1, DNAJA1, KCNJ12, UBE2D1, MORN3, HAX1, SYAP1, TNS2, AKT1S1, OR4B1, CYP4F8, APLNR, ZDHHC19, TLR2, PSKH1, GSN,
HUS1, SERPINA1, TRAM2, DAAM2, LRRC42, CLU, ZNF385B, DCST1, PWP1, RIPK2, LIN7A, BBS2, IQCJ, ABCD4, DAPK2, SHLD1, HMX3, GPN3, SPACA4, RTTN, DCTD, KEAP1, TMEM231, MGAT5B, DDAH2,
PTTG1, GATA5, HEATR6, SNX11, OR52L1, HOXB4, TRIOBP, TMEM163, KCNQ3, DLGAP3, H3C8, REM1, LEFTY2, RGS18, PTGER4, ATF7, DDR1, RPL14, PTX4, PRG2, ZSWIM9, UBR4, VWF, DLX5, CNIH3,
RAD54L2, KLHDC2, NECAB2, HOXD13, TRIM28, CSHL1, SELENOV, HNF4A, CYP2R1, INAVA, CBX8, ENO1, ALPG, RBM4B, IL20RB, XRN2, MMP3, ALPK1, IGF1, MRPL57, COPB2, DPH6, CSRP2, FJX1, SASH1,
BRS3, INTS11, AQP2, ZC3HAV1L, TCFL5, SASS6, OR3A3, COL9A1, MCPH1, CCDC34, PIP4P1, RALA, CIDEB, CFAP95, NPM3, CXCR1, CHST3, IRF7, BPIFB2, NUDT21, FAM124B, ZNF518A, GFER, NUDT16, MUM1,
PNLIP, HES7, DGKA, DNASE1L3, CLEC11A, CCDC87, GDI2, CDX2, MIXL1, SLC38A1, SEMA4A, CFI, YBX3, ARHGEF10, CASS4, NLRP12, MYOT, GUCY1B1, MAPRE1, RPS4Y1, EPHB4, LGI2, SLCO3A1, GARIN5B, VARS1,
RIOK1, SBNO1, ATG16L1, BAZ2B, PID1, SPNS3, RPP14, PDE4B, RPL27A, CCL17, PSENEN, TMTC4, C9orf43, SLFNL1, PLCB2, LRFN3, OR5A1, C1orf74, BRCA2, FANCE, SFTPD, OSTN, WNT4, UCK1, SPOUT1,
ZNF524, FAM149A, ST6GALNAC3, ANTXR1, HMBS, METTL18, CD274, FANCB, BTBD10, SFMBT2, CCDC32, OR8H1, MLXIPL, SFRP1, MINPP1, G6PC1, UGT2A3, GCNT2, GATB, EDARADD, SNAP29, RABL3, B3GALT1, MAD1L1, PTS,
MIA2, JUNB, BLTP3A, FSD1, ZPBP, DAZAP2, HTR2A, OVCA2, SERP2, PTAR1, INPP5F, KCNG1, VPS35L, COL19A1, ALOXE3, AP5B1, ZNF267, SAP18, ADAT1, FOXL1, WDR18, DNTTIP1, FGG, RIC8A, ZFTRAF1,
TTC24, FCGBP, RPS6KL1, RNF222, ZDHHC4, ZFYVE21, RBPJ, SZT2, CNTNAP2, GPHB5, SLAMF9, STX7, CCR6, MOSPD3, NSMCE4A, MAFK, EBP, SLC33A2, MRPL33, VPS51, PPP1CA, CKAP2, FAM120A, DNLZ, SP4,
MAGEB16, ERP44, GJD2, CNTRL, NFATC2IP, SRPK3, ACER1, PLA2G4F, ARSJ, KANSL2, CENPK, DAB2IP, ZNF208, C3orf62, SLC2A5, GBP5, GCNT3, LOXL2, RCBTB2, GABRG1, LYZL6, C1QTNF9B, SUSD5, SLC22A25, APOBEC2,
STYK1, INSIG1, TGM5, NEK8, HTT, PPM1L, YARS1, TBC1D31, CCDC80, THEM5, FHIT, PRDM6, LCK, FBXO43, CTNS, DENND5A, JUND, MCM2, COL6A2, SLC8B1, FAM168B, MRAS, RPS11, CHMP2A, NSMCE1,
TMEM37, FAM178B, SEPTIN14, IL20RA, ITGB1BP2, SPDL1, CRH, LYRM9, ZDHHC18, PHLDB1, SPARCL1, PER2, SF3B1, MARCHF1, TLN1, NRCAM, SAMD11, SOX6, SLCO6A1, EFHD1, PSMB6, SCMH1, NMU, MOG, LIPE,
PTRH2, AMZ1, DNAH11, ADAMTS6, GIMAP8, IL17RC, ADAM19, ABCD3, GPRIN2, NLRX1, RAPGEF6, GPBAR1, SLC20A1, CAVIN1, PLET1, MEGF8, DRAXIN, RAB39A, FAM170A, TCTA, FGFR4, PI15, PFN1, SSC5D, CERS5,
NFKBIE, RACK1, NOTCH3, DECR1, ANKLE2, RASSF2, ZNF521, SHC3, TBXA2R, LGALSL, NODAL, SLC6A15, PKD1L1, G0S2, STPG4, MYL9, NOC3L, EDDM3B, PDPN, RHOA, SERPINI1, ABHD10, TCF25, MAPK3, TENT5D,
SOS2, HECTD2, PTPRCAP, SULT4A1, ZNF729, FREM2, ZNF750, CCDC97, EFCAB7, KRTCAP2, TWF2, L3HYPDH, UTP14C, WDR72, ESPL1, RBBP5, PANK4, PARP16, FSHR, P2RY10, IL15RA, TOP2A, CRABP2, ODF2L, MAP7D1,
ZNF420, NYAP1, HCRTR2, RECQL4, PIK3CG, PSMB5, MFAP2, FGB, PNRC1, SEH1L, TMEM169, TRAF4, GPR88, PRR5, ARID5A, BSG, PEX6, HSD17B1, NT5C1B, CNN1, FREM1, C1D, AGO2, EML6, SDF4,
SUCNR1, SCN3B, GPR84, OAS3, PPARG, MET, TMEM11, ATP1B3, RUBCNL, DTX2, PRPH2, CLN6, GATAD1, FSD2, PANX3, RP9, ADTRP, SRMS, ROMO1, FAF2, CHPT1, VEZF1, VPS4A, AIRE, OLA1,
GLIS1, TMOD3, BUB1, C5AR1, LUM, TBC1D23, HOXC4, GYS2, OSR2, ATOH8, SSC4D, BTK, FRS3, HORMAD1, MAML3, POU2AF1, WDR31, ZFP69, RPE65, ELOF1, RAB29, PHF13, ALAS2, LILRB3, SELL,
TTC38, HYAL3, STAT5A, AIFM2, DDX39A, CD14, TMEM229A, ETNK1, GRAMD2A, ZNF76, NHP2, TAF6, C8orf33, MTR, GJC3, NOP9, PMP22, ZNF711, HSD3B1, LAX1, CHCHD4, LRRC52, EVA1A, PSMD7, PARD6G,
EYA2, COPS3, TTLL9, MFSD2B, SERPINB12, CDHR5, MPI, POLR3H, PFN4, TMEM101, TTBK1, CNTN2, CHCHD5, CFB, ZC2HC1A, SPO11, TMEM185B, BPNT1, KCTD21, OR4M1, CCR7, SAMD3, ARHGAP44, ZBTB37, AIF1,
KDM4B, KIAA0825, ARL9, ACTG2, ZNRD2, PRF1, UBE3C, ZNF32, COMMD3-BMI1, LRRC34, MMRN1, PLAC8, CD300LD, NR1D1, HYLS1, SLC36A4, ALDH1A1, TSLIG3A, GPSM3, SPESP1, ANLN, ISLR, TMCO5A, WIPF1, SLC35G2,
KCNE4, PEDS1, TERB2, UBA2, WNT6, RPL13A, CMTM5, TMF1, PHF7, BTBD1, RFX4, CSNK2A2, PDC, PKD1L3, GRAP, PCDHB1, MFAP5, ATP12A, MANBAL, PPM1D, PCDHGB1, RNF213, TKTL1, NOX3, ADAM11,
HEATR5A, TCAIM, PAX7, HDHD3, TMEM52B, SCNN1A, HOXB2, OAZ1, SPMAP2, LAMP1, ACKR2, GRAP2, CTNND2, ZC3H11D, TRIB2, MAN2A1, LIG1, FSHB, SERP1, ARID4B, PTPMT1, BBS10, DUSP2, RHEBL1, ABCG2,
CD80, KLF7, NFE2L2, VMA22, SLC46A1, PSMB9, ZNF174, SHQ1, ARRDC2, ASPG, CHAT, UBE2O, TRMT6, ZNF22, EPCIP, B4GALT4, FGF21, EIF2S2, KRT13, CHDH, ELMOD3, SART3, JAML, CD300LG, ASPDH,
HEPHL1, DND1, PMS1, COX6A1, STMN4, DTYMK, ARMC7, NANP, JAK3, SMPD1, GTF2E1, ADGRG3, SPICE1, CREB5, SUSD3, HOXD8, URB2, SEC31A, TCEA2, SNAI3, BORCS8, COA8, TAP1, CD79B, SERPINA11,
TMUB1, SNAP47, RCAN3, RBM26, ARHGAP17, GPR87, ZNF771, CTDSPL, LAT, QRICH1, GBA1, PGM1, ARRDC1, NUBPL, PIKFYVE, SLC22A13, SPATA32, HAUS2, RALGAPB, IGFBP6, STAG3, MTRR, SGMS1, EMILIN2, PNRC2,
GPR15, BCL2L12, KDM6A, CLEC4M, TMEM128, SMC5, CAMK1, DLX2, FASLG, KCNK18, PCBD2, CENPI, AZIN2, IDNK, GNG3, GRPR, DCLK1, F8, PDE3B, KANK2, MBP, SPRR1A, SULT2B1, WAC, PCDHGA12,
FAM221A, FAM76B, FOSL2, MATN3, INTU, KBTBD12, PNMT, SHCBP1, COL22A1, GNGT2, NR1H2, CHM, KANK1, RSPH4A, SUMO1, CXCL3, RAD54B, ARFIP1, NUF2, KHSRP, ATF5, KCNJ8, USB1, AKR1E2, SCRN2,
PARVG, DVL1, CAV1, SFRP2, RRAGC, NCF1, DHX37, ITGA2, DIAPH3, SERPINA12, RAB20, MUCL3, ATP6V1F, TRMT10A, MOGAT2, PRORP, MRPS11, C1QB, C3orf52, FAM3B, NLRP2, TNIP3, TREM1, TRAF7, DYNC1LI2,
MAP7D3, ODAM, PIWIL4, ARHGEF2, SNX20, CD40LG, CDRT4, SLC9B1, MFSD6L, COP1, TMEFF1, STK11, SLC4A1, STAT4, TRPC3, OCIAD2, NR2E3, SSBP1, CLCA1, BSND, LIPT2, CDCP1, RAVER1, BIN3, ANKRD33,
SLC25A35, PRDX4, ASTL, HADHA, TPP1, BIVM, FAM170B, SNRNP35, PHTF2, GABBR1, NCBP2, SEC16A, WBP2NL, TUBG2, ISL1, SOCS6, NAA50, NPFF, SCN11A, SLC13A4, SLF1, CAPN3, OR51F2, AOX1, SLC22A6,
RPL7A, SERPINB13, DRC10, STBD1, RBM44, ABRAXAS1, SETD7, KLK6, OR2T8, ITGAE, FXYD3, SEC61B, CRADD, ZFP37, SIT1, GINS4, TTLL6, SGK1, GATA2, KCP, TMEM95, KRT32, LIN52, TMEM121, IGF2R,
ATP6V0B, PIK3AP1, OR11L1, NEMP1, TOB1, SOX9, ZNF623, NSG1, TEKT3, ZC3H8, PDCL, IL6R, OLFM2, ID3, FBXO6, PATE2, ZNF618, LYZ, NR1H4, NACA, GASK1B, TRPM1, UEVLD, MRPL32, MRFAP1,
ACTR2, COL2A1, ZC3H12C, MED19, TIPARP, MBNL3, EFR3B, RBM19, DPY19L4, GLT1D1, FKBP9, CCAR1, RBP2, GEMIN6, PLA2G4A, TRMT11, AVPR2, YPEL1, KRTAP15-1, NR4A2, FIGN, GMNN, LMF1, PCYT1A, GPHA2,
VAT1L, URGCP, LPAR3, MARCHF4, PCM1, TRIO, HDX, SELENOP, PRSS21, FGF12, LYPD3, MON1A, DHDDS, RAD51D, CYP1B1, RGS17, EMP3, MYPN, C1GALT1C1, ZFP30, RPS6KA6, FAM180A, PPP2R3C, RANBP6, LCN9,
HPCA, INTS6L, COPS5, KMT2C, SLC8A1, FNDC3B, CLEC14A, VPS13C, PHACTR4, PSMF1, OR51D1, CNOT6L, NSL1, WDR89, CD5L, AP5S1, OR4D6, KATNB1, PHGDH, LMTK3, TMEM117, MKI67, IL36R, TSPAN3, RCC1L,
ERICH6B, RUSC2, PROC, SIGLEC10, EGFR, CAMK2D, DNAAF2, WRAP73, TNFRSF1A, JPH1, NAT2, TTC13, VANGL2, KRT28, HOXA9, G3BP1, JKAMP, REEP1, NAGA, TULP3, VAX1, NOL3, PPIH, GPR108, TMEM54,
REG1B, COL8A2, ENOX2, LY6D, TSC22D1, EIF2A, PCDHGB2, CDKN2B, WDFY3, EDF1, RYR1, TNFRSF21, S1PR4, MYH7, GPR146, IQCF5, LY75, TJP3, DPM3, DMWD, LEPROT, S100A5, RFTN2, CPNE4, OCM,
CSNK1G3, HPGDS, ZBTB21, ZNF786, CDKAL1, H1-6, ZNF296, EFCC1, RSPO2, DNAJB7, KIT, TRPV1, ARHGAP21, PCLAF, OPA3, SMO, ZNF358, SNX14, KLHL5, CYP4A11, KRT31, DOK2, CRISPLD2, TGFB1I1, VWC2L,
ADGRE1, APBB1, BPIFA3, TCEANC, RANBP17, PUM3, ADAM21, ABCA4, PNPLA6, DOK5, ADAMTS16, CAPS2, RAD21, ANO2, APOA5, OMG, NPDC1, CXCL16, TDRD1, GP9, ZBTB6, COL24A1, PUDP, PRMT2IP, TMPRSS11D,
LHFPL3, BPIFA1, HYKK, SLC12A4, TMEM45A, FNBP1, KLF11, COL1A1, PPHLN1, C16orf95, LHX5, TAPBP, IKZF1, COL5A2, ENTREP1, PRKAR1A, CLEC6A, PARP10, BRAP, KBTBD11, RSPH14, SLC33A1, OR52J3, NAT8, BCL2L13,
IFNG, COX16, MFSD8, TBKBP1, PCDHA6, RHOF, KCNRG, PNMA5, CNIH1, CENPP, IRF1, DERA, PCDHB16, CA3, RDH16, ARNT2, CEACAM20, CDKN2A, ZNF250, CCNL1, KNG1, GREB1L, FBXO41, TMT1B, MBIP,
SETBP1, BRD2, CARNS1, UNC45B, NAE1, PLSCR3, ZNF275, TANGO6, PIH1D1, S100A10, AP1AR, RBFA, FGD4, ARPC1B, UNC5B, HDAC5, ZP3, ECSIT, SYCP3, ATM, C16orf78, MIER2, ZNF3, ZNF408, PHYH,
CD1D, TTLL10, GGT6, PELI1, TICAM1, DNAAF5, RPS16, ANGPTL1, RP1, TGFB3, TCF23, CYB5R4, BPIFC, ADI1, DSC3, THUMPD1, SPRYD3, TLE6, SOX17, CXorf65, PRR14, SOD1, FGL1, ATF7IP2, GREM1,
MBLAC2, RGS5, CDK5R1, GAS2, RGS14, RETREG1, SLFN5, DEFB116, RTN4RL1, LCN10, IL12RB1, ZNF770, FA2H, ATOH1, CDC50B, MORN2, CACNB4, ITLN1, OVCH2, ROPN1L, ABCC1, AQP4, PTGER3, MIS18BP1, LIPM,
IFT70A, PIGF, ALG9, FOXD4, MCM6, MROH7, SCNN1B, EFNA3, CTF1, LRRC3B, TMC6, PIGA, CEP89, BCAS2, LARP1, TAS2R38, PLIN5, ZIC5, SPAST, ADAMTS14, RPL19, PDCD1, PTPN18, CLDN4, SPATA4,
EVPL, PATL2, DKK1, DCT, RBBP4, UTP6, MYBBP1A, GOLGA4, XPR1, FAM209B, GFPT2, EIF2S1, TGFBR2, TBX6, PEX7, GALNT11, SPCS2, MOB3A

Set: Inferior olivary complex
A folded band of gray matter that encloses a white core (hilum nuclei olivaris inferioris) and that produces the elevation called the oliva on the medulla oblongata. It is a nuclear complex that receives heavy projections from the spinal cord, mesencephalon, and cerebral cortex and projects fibers via the contralateral inferior cerebellar peduncle, mostly to the neocerebellum, with a few going to the vermis. (BRENDA Tissue and Enzyme Source Ontology, BTO_0002298)
